Organism: Homo sapiens
Source: Harmonizome dataset GO Biological Process Annotations 2023
Set type: biological process
Association: gene-biological process associations from curated gene annotations
Measurement: association by literature curation

Genes (19):
AP1S3, HPS5, AP3S1, HPS4, AP3M1, RAB32, HPS6, AP1B1, AP3D1, ABCB6, HPS1, AP1G1, AP1M1, RAB38, AP1S2, AP3S2, AP1S1, AP3B1, HPS3

Gene set: melanosome assembly
The aggregation, arrangement and bonding together of a set of components to form a melanosome, a tissue-specific, membrane-bounded cytoplasmic organelle within which melanin pigments are synthesized and stored. (Gene Ontology, GO_1903232)
Link: http://amigo.geneontology.org/amigo/term/GO_1903232
